TBXAS1 (Homo sapiens): relations recorded in curated interaction databases

TBXAS1 interacts with ATF2 (BIND) [PMID 15546613]; DKC1 (IntAct/BioGRID) [PMID 30021884]; E2F1 (BIND) [PMID 11799067]; E2F4 (BIND) [PMID 11799067, 15525513, 15782160]; EEF1A2 (IntAct/BioGRID) [PMID 28514442, 33961781]; FLI1 (BIND) [PMID 15735734]; GCM1 (BIND) [PMID 15864327]; JUN (BIND) [PMID 15546613]; KMT2A (BIND) [PMID 15960974]; NHLRC2 (BioGRID) [PMID 30397336]; POLR2A (BIND) [PMID 15899964]; RBL2 (BIND) [PMID 15525513]; SIM2 (BIND) [PMID 11782478]; SUZ12 (BIND) [PMID 15225548]; TAF1 (BIND) [PMID 15899964]; UBC (BioGRID) [PMID 23314748].